Neoplasm of uncertain behavior
Homo sapiens, Enrichr library PheWeb 2019

Set type: genes mapped to variants associated with a trait
Resource: http://pheweb.sph.umich.edu/

Genes (15):
HIBCH AC010760.1 TMPRSS15 UACA LETM2 PTPRJ NBPF11 MCTP1 GABRB3 LINC01561 KCNH7 ZNF180 FGF1 PELI1 TIAM1
